Organism: Mus musculus
Source: miEAA, GO Annotations indirect mature

microRNAs (53):
- mmu-let-7b-5p
- mmu-miR-101a-3p
- mmu-miR-1199-5p
- mmu-miR-129-5p
- mmu-miR-136-5p
- mmu-miR-149-5p
- mmu-miR-150-5p
- mmu-miR-155-5p
- mmu-miR-17-5p
- mmu-miR-182-5p
- mmu-miR-185-5p
- mmu-miR-186-5p
- mmu-miR-1943-5p
- mmu-miR-1950
- mmu-miR-1964-5p
- mmu-miR-199a-3p
- mmu-miR-204-5p
- mmu-miR-214-3p
- mmu-miR-22-3p
- mmu-miR-223-3p
- mmu-miR-23a-3p
- mmu-miR-29b-1-5p
- mmu-miR-29b-3p
- mmu-miR-301b-3p
- mmu-miR-3105-5p
- mmu-miR-324-3p
- mmu-miR-335-3p
- mmu-miR-342-5p
- mmu-miR-3473a
- mmu-miR-34b-5p
- mmu-miR-369-5p
- mmu-miR-425-5p
- mmu-miR-451a
- mmu-miR-466d-5p
- mmu-miR-466h-5p
- mmu-miR-466i-5p
- mmu-miR-466j
- mmu-miR-466k
- mmu-miR-466l-5p
- mmu-miR-466m-5p
- mmu-miR-466n-5p
- mmu-miR-5101
- mmu-miR-511-3p
- mmu-miR-5110
- mmu-miR-590-3p
- mmu-miR-669b-5p
- mmu-miR-669m-5p
- mmu-miR-709
- mmu-miR-741-3p
- mmu-miR-7a-5p
- mmu-miR-873a-5p
- mmu-miR-881-3p
- mmu-miR-882

microRNA set: negative regulation of innate immune response (GO:0045824)
